Pathway: Regulation of pyruvate metabolism
Species: Rattus norvegicus
Database: Reactome, Enrichment Map gene sets
Identifier: 10185123
Note: members projected from human orthologs

Genes (34):
Armc8, Dlat, Dld, Gid4, Gid8, Gstz1, Ldha, Maea, Me1, Mkln1, Nek1, Pdha1, Pdha1l1, Pdha2, Pdhb, Pdhx, Pdk1, Pdk2, Pdk3, Pdk4, Pdp1, Pdp2, Pdpr, Pgam5, Pkml1,
Ranbp9, Rmnd5a, Rmnd5b, Rps27a, Sirt4, Ubb, Ubbl1, Ubc, Wdr26
